Phase 0 - rapid depolarisation
Homo sapiens, Harmonizome dataset Reactome Pathways 2024

Link: https://reactome.org/PathwayBrowser/#/R-HSA-5576892
Set type: pathway
Association: protein-pathway associations from curated pathways
Measurement: association by literature curation

Genes (32):
- FGF14 (fibroblast growth factor 14)
- SCN8A (sodium voltage-gated channel alpha subunit 8)
- SCN2A (sodium voltage-gated channel alpha subunit 2)
- FGF11 (fibroblast growth factor 11)
- SCN5A (sodium voltage-gated channel alpha subunit 5)
- SCN9A (sodium voltage-gated channel alpha subunit 9)
- CACNA2D2 (calcium voltage-gated channel auxiliary subunit alpha2delta 2)
- FGF13 (fibroblast growth factor 13)
- SCN7A (sodium voltage-gated channel alpha subunit 7)
- SCN3B (sodium voltage-gated channel beta subunit 3)
- CAMK2G (calcium/calmodulin dependent protein kinase II gamma)
- SCN11A (sodium voltage-gated channel alpha subunit 11)
- CAMK2A (calcium/calmodulin dependent protein kinase II alpha)
- SCN1A (sodium voltage-gated channel alpha subunit 1)
- CACNG7 (calcium voltage-gated channel auxiliary subunit gamma 7)
- CALM1 (calmodulin 1)
- CACNG6 (calcium voltage-gated channel auxiliary subunit gamma 6)
- SCN4B (sodium voltage-gated channel beta subunit 4)
- CACNB2 (calcium voltage-gated channel auxiliary subunit beta 2)
- CAMK2D (calcium/calmodulin dependent protein kinase II delta)
- SCN3A (sodium voltage-gated channel alpha subunit 3)
- SCN2B (sodium voltage-gated channel beta subunit 2)
- CACNG4 (calcium voltage-gated channel auxiliary subunit gamma 4)
- FGF12 (fibroblast growth factor 12)
- CACNA1C (calcium voltage-gated channel subunit alpha1 C)
- CAMK2B (calcium/calmodulin dependent protein kinase II beta)
- CACNB1 (calcium voltage-gated channel auxiliary subunit beta 1)
- RANGRF (RAN guanine nucleotide release factor)
- SCN1B (sodium voltage-gated channel beta subunit 1)
- CACNG8 (calcium voltage-gated channel auxiliary subunit gamma 8)
- SCN10A (sodium voltage-gated channel alpha subunit 10)
- SCN4A (sodium voltage-gated channel alpha subunit 4)
